Organism: Homo sapiens
Source: miEAA, GO Annotations indirect mature

microRNAs (161):
hsa-let-7b-5p, hsa-miR-10a-3p, hsa-miR-1207-5p, hsa-miR-1229-3p, hsa-miR-1233-5p, hsa-miR-1236-3p, hsa-miR-124-3p, hsa-miR-1296-3p, hsa-miR-1305, hsa-miR-1324, hsa-miR-1343-5p, hsa-miR-138-2-3p, hsa-miR-138-5p, hsa-miR-141-3p, hsa-miR-1468-3p, hsa-miR-15a-5p, hsa-miR-16-5p, hsa-miR-17-5p, hsa-miR-185-3p, hsa-miR-195-5p, hsa-miR-199a-3p, hsa-miR-200a-3p, hsa-miR-208a-5p, hsa-miR-208b-5p, hsa-miR-2682-3p,
hsa-miR-26b-5p, hsa-miR-27a-3p, hsa-miR-3121-3p, hsa-miR-3125, hsa-miR-3126-5p, hsa-miR-3150a-3p, hsa-miR-3151-5p, hsa-miR-3159, hsa-miR-3166, hsa-miR-3175, hsa-miR-320a-3p, hsa-miR-320b, hsa-miR-320c, hsa-miR-320d, hsa-miR-335-3p, hsa-miR-335-5p, hsa-miR-3714, hsa-miR-375-3p, hsa-miR-3916, hsa-miR-424-3p, hsa-miR-4253, hsa-miR-4272, hsa-miR-4278, hsa-miR-4283, hsa-miR-4300,
hsa-miR-4323, hsa-miR-4429, hsa-miR-4456, hsa-miR-4468, hsa-miR-4482-3p, hsa-miR-4489, hsa-miR-4492, hsa-miR-4498, hsa-miR-4505, hsa-miR-4639-5p, hsa-miR-4651, hsa-miR-4667-5p, hsa-miR-4700-3p, hsa-miR-4700-5p, hsa-miR-4727-3p, hsa-miR-4729, hsa-miR-4731-5p, hsa-miR-4761-3p, hsa-miR-4763-3p, hsa-miR-4768-5p, hsa-miR-5001-5p, hsa-miR-506-3p, hsa-miR-509-3p, hsa-miR-541-3p, hsa-miR-548a-5p,
hsa-miR-548ab, hsa-miR-548ad-5p, hsa-miR-548ae-5p, hsa-miR-548ak, hsa-miR-548am-5p, hsa-miR-548ap-5p, hsa-miR-548aq-5p, hsa-miR-548ar-5p, hsa-miR-548as-5p, hsa-miR-548au-5p, hsa-miR-548av-5p, hsa-miR-548ay-5p, hsa-miR-548b-5p, hsa-miR-548bb-5p, hsa-miR-548c-5p, hsa-miR-548d-5p, hsa-miR-548h-5p, hsa-miR-548i, hsa-miR-548j-5p, hsa-miR-548k, hsa-miR-548l, hsa-miR-548o-5p, hsa-miR-548p, hsa-miR-548w, hsa-miR-548y,
hsa-miR-552-5p, hsa-miR-559, hsa-miR-5591-5p, hsa-miR-574-5p, hsa-miR-5787, hsa-miR-605-3p, hsa-miR-608, hsa-miR-6090, hsa-miR-6132, hsa-miR-615-3p, hsa-miR-617, hsa-miR-630, hsa-miR-6504-3p, hsa-miR-6505-3p, hsa-miR-6515-3p, hsa-miR-654-5p, hsa-miR-6726-5p, hsa-miR-6756-5p, hsa-miR-6763-5p, hsa-miR-6766-5p, hsa-miR-6769a-5p, hsa-miR-6769b-5p, hsa-miR-6778-5p, hsa-miR-6781-3p, hsa-miR-6782-5p,
hsa-miR-6789-5p, hsa-miR-6808-5p, hsa-miR-6809-3p, hsa-miR-6817-3p, hsa-miR-6819-3p, hsa-miR-6824-5p, hsa-miR-6825-5p, hsa-miR-6826-5p, hsa-miR-6827-5p, hsa-miR-6833-3p, hsa-miR-6836-5p, hsa-miR-6844, hsa-miR-6859-5p, hsa-miR-6862-5p, hsa-miR-6873-3p, hsa-miR-6873-5p, hsa-miR-6875-5p, hsa-miR-6877-3p, hsa-miR-6893-5p, hsa-miR-7110-3p, hsa-miR-7151-3p, hsa-miR-759, hsa-miR-762, hsa-miR-7845-5p, hsa-miR-8054,
hsa-miR-8089, hsa-miR-877-5p, hsa-miR-891b, hsa-miR-892c-3p, hsa-miR-892c-5p, hsa-miR-9-3p, hsa-miR-920, hsa-miR-92a-2-5p, hsa-miR-92b-3p, hsa-miR-939-5p, hsa-miR-940

microRNA set: negative regulation of epithelial cell apoptotic process (GO:1904036)
